Organism: Mus musculus
Source: MSigDB 2026.2.Mm, GO biological process

Members (18):
- Vhl (von Hippel-Lindau tumor suppressor)
- Map2k1 (mitogen-activated protein kinase kinase 1)
- Epha4 (Eph receptor A4)
- Ddah1 (dimethylarginine dimethylaminohydrolase 1)
- Nol3 (nucleolar protein 3 (apoptosis repressor with CARD domain))
- Commd1 (COMM domain containing 1)
- Tmbim6 (transmembrane BAX inhibitor motif containing 6)
- Nfe2l2 (nuclear factor, erythroid derived 2, like 2)
- Drd2 (dopamine receptor D2)
- Hyou1 (hypoxia up-regulated 1)
- Ogt (O-linked N-acetylglucosamine (GlcNAc) transferase (UDP-N-acetylglucosamine:polypeptide-N-acetylglucosaminyl transferase))
- Eno1 (enolase 1, alpha non-neuron)
- Kdm6a (lysine (K)-specific demethylase 6A)
- Egln1 (egl-9 family hypoxia-inducible factor 1)
- Drd1 (dopamine receptor D1)
- Pik3cb (phosphatidylinositol-4,5-bisphosphate 3-kinase catalytic subunit beta)
- Daxx (Fas death domain-associated protein)
- Pink1 (PTEN induced putative kinase 1)

Gene list: GOBP_NEGATIVE_REGULATION_OF_CELLULAR_RESPONSE_TO_HYPOXIA
negative regulation of cellular response to hypoxia
Exact source: GO:1900038
